Organism: Homo sapiens
Source: Enrichr library Rare Diseases GeneRIF Gene Lists
Set type: genes associated with a disease
Resource: https://www.ncbi.nlm.nih.gov/gene/about-generif

Genes (120):
- TLR2 (toll like receptor 2)
- LTA (lymphotoxin alpha)
- HLA-DQB1 (major histocompatibility complex, class II, DQ beta 1)
- IL23R (interleukin 23 receptor)
- FN1 (fibronectin 1)
- CCL3 (C-C motif chemokine ligand 3)
- ERBB2 (erb-b2 receptor tyrosine kinase 2)
- SOCS1 (suppressor of cytokine signaling 1)
- RNASE3 (ribonuclease A family member 3)
- MIR454 (microRNA 454)
- APOC3 (apolipoprotein C3)
- CD28 (CD28 molecule)
- MICA (MHC class I polypeptide-related sequence A)
- CD209 (CD209 molecule)
- TRPM8 (transient receptor potential cation channel subfamily M member 8)
- MIR210 (microRNA 210)
- CYP3A4 (cytochrome P450 family 3 subfamily A member 4)
- TERT (telomerase reverse transcriptase)
- IL9 (interleukin 9)
- IL4 (interleukin 4)
- EGFR (epidermal growth factor receptor)
- IL1B (interleukin 1 beta)
- ST2 (suppression of tumorigenicity 2)
- GSTM1 (glutathione S-transferase mu 1)
- IFNGR1 (interferon gamma receptor 1)
- IGF1 (insulin like growth factor 1)
- COMT (catechol-O-methyltransferase)
- TXK (TXK tyrosine kinase)
- TGFBR1 (transforming growth factor beta receptor 1)
- CXCL8 (C-X-C motif chemokine ligand 8)
- TNF (tumor necrosis factor)
- IL5 (interleukin 5)
- MIR223 (microRNA 223)
- BCL2L1 (BCL2 like 1)
- THPO (thrombopoietin)
- PDCD1 (programmed cell death 1)
- RARB (retinoic acid receptor beta)
- MIR503 (microRNA 503)
- STAT6 (signal transducer and activator of transcription 6)
- GSTT1 (glutathione S-transferase theta 1)
- HAVCR2 (hepatitis A virus cellular receptor 2)
- CDKN1A (cyclin dependent kinase inhibitor 1A)
- IL13RA2 (interleukin 13 receptor subunit alpha 2)
- FHIT (fragile histidine triad diadenosine triphosphatase)
- SKP2 (S-phase kinase associated protein 2)
- LGALS3 (galectin 3)
- TYMP (thymidine phosphorylase)
- TNFRSF18 (TNF receptor superfamily member 18)
- BMP7 (bone morphogenetic protein 7)
- CXCL9 (C-X-C motif chemokine ligand 9)
- CCN2 (cellular communication network factor 2)
- CTLA4 (cytotoxic T-lymphocyte associated protein 4)
- TLR7 (toll like receptor 7)
- BCL2 (BCL2 apoptosis regulator)
- KRT20 (keratin 20)
- FCN2 (ficolin 2)
- IL4I1 (interleukin 4 induced 1)
- CYP2D6 (cytochrome P450 family 2 subfamily D member 6 (gene/pseudogene))
- CCR5 (C-C motif chemokine receptor 5)
- APC (APC regulator of Wnt signaling pathway)
- NQO1 (NAD(P)H quinone dehydrogenase 1)
- HLA-DRB5 (major histocompatibility complex, class II, DR beta 5)
- HLA-DPA1 (major histocompatibility complex, class II, DP alpha 1)
- SERPINH1 (serpin family H member 1)
- SOD2 (superoxide dismutase 2)
- MDM2 (MDM2 proto-oncogene)
- MME (membrane metalloendopeptidase)
- HYAL1 (hyaluronidase 1)
- IFNG (interferon gamma)
- PTGS2 (prostaglandin-endoperoxide synthase 2)
- FCER2 (Fc epsilon receptor II)
- CD44 (CD44 molecule (IN blood group))
- NAT2 (N-acetyltransferase 2)
- IL23A (interleukin 23 subunit alpha)
- TP53 (tumor protein p53)
- POSTN (periostin)
- CETP (cholesteryl ester transfer protein)
- IL10 (interleukin 10)
- CSF2 (colony stimulating factor 2)
- SLC11A1 (solute carrier family 11 member 1)
- SPP1 (secreted phosphoprotein 1)
- F3 (coagulation factor III, tissue factor)
- KRT18 (keratin 18)
- MMP3 (matrix metallopeptidase 3)
- FAS (Fas cell surface death receptor)
- HLA-G (major histocompatibility complex, class I, G)
- CD86 (CD86 molecule)
- MYC (MYC proto-oncogene, bHLH transcription factor)
- SOCS3 (suppressor of cytokine signaling 3)
- IL13 (interleukin 13)
- IL18 (interleukin 18)
- MIR424 (microRNA 424)
- HLA-DRB1 (major histocompatibility complex, class II, DR beta 1)
- UCA1 (urothelial cancer associated 1)
- IL33 (interleukin 33)
- ARG1 (arginase 1)
- MAPKAP1 (MAPK associated protein 1)
- CDH1 (cadherin 1)
- HLA-DQA1 (major histocompatibility complex, class II, DQ alpha 1)
- DLGAP5 (DLG associated protein 5)
- APOE (apolipoprotein E)
- IL6 (interleukin 6)
- CD200R1 (CD200 receptor 1)
- IL17A (interleukin 17A)
- MAPK14 (mitogen-activated protein kinase 14)
- CXCL10 (C-X-C motif chemokine ligand 10)
- VEGFA (vascular endothelial growth factor A)
- POU5F1 (POU class 5 homeobox 1)
- ICAM1 (intercellular adhesion molecule 1)
- CCL2 (C-C motif chemokine ligand 2)
- MBL2 (mannose binding lectin 2)
- PTPN6 (protein tyrosine phosphatase non-receptor type 6)
- TNFSF18 (TNF superfamily member 18)
- CD200 (CD200 molecule)
- HIF1A (hypoxia inducible factor 1 subunit alpha)
- TLR4 (toll like receptor 4)
- TGFB1 (transforming growth factor beta 1)
- PSMD9 (proteasome 26S subunit, non-ATPase 9)
- MMP9 (matrix metallopeptidase 9)
- MIR96 (microRNA 96)

Gene set: Schistosomiasis
